microRNA set: glutamate catabolic process (GO:0006538)
Species: Homo sapiens
Database: miEAA, GO Annotations indirect mature

microRNAs (151):
hsa-let-7a-5p, hsa-let-7e-5p, hsa-let-7f-5p, hsa-miR-1184, hsa-miR-122-5p, hsa-miR-1226-3p, hsa-miR-1257, hsa-miR-125a-3p, hsa-miR-126-5p, hsa-miR-1273h-5p, hsa-miR-1283, hsa-miR-129-5p, hsa-miR-1298-3p, hsa-miR-1301-3p, hsa-miR-143-3p, hsa-miR-149-3p, hsa-miR-149-5p, hsa-miR-181b-2-3p, hsa-miR-181b-3p, hsa-miR-1827, hsa-miR-183-5p, hsa-miR-185-5p, hsa-miR-186-5p, hsa-miR-187-5p, hsa-miR-1910-3p,
hsa-miR-193b-3p, hsa-miR-196a-5p, hsa-miR-204-3p, hsa-miR-2276-5p, hsa-miR-24-3p, hsa-miR-296-3p, hsa-miR-298, hsa-miR-29a-3p, hsa-miR-30b-3p, hsa-miR-30c-1-3p, hsa-miR-30c-2-3p, hsa-miR-3152-3p, hsa-miR-3161, hsa-miR-3179, hsa-miR-3185, hsa-miR-3190-5p, hsa-miR-3192-5p, hsa-miR-3198, hsa-miR-320a-3p, hsa-miR-320b, hsa-miR-3606-3p, hsa-miR-3612, hsa-miR-3646, hsa-miR-3689a-3p, hsa-miR-3689b-3p,
hsa-miR-3689c, hsa-miR-383-5p, hsa-miR-3926, hsa-miR-3929, hsa-miR-423-5p, hsa-miR-4271, hsa-miR-4309, hsa-miR-4314, hsa-miR-4418, hsa-miR-4420, hsa-miR-4424, hsa-miR-4433a-3p, hsa-miR-4446-5p, hsa-miR-4477a, hsa-miR-4478, hsa-miR-4481, hsa-miR-4511, hsa-miR-4534, hsa-miR-455-3p, hsa-miR-4646-5p, hsa-miR-4649-3p, hsa-miR-4653-3p, hsa-miR-4654, hsa-miR-4660, hsa-miR-4683,
hsa-miR-4694-5p, hsa-miR-4708-5p, hsa-miR-4716-3p, hsa-miR-4722-5p, hsa-miR-4725-3p, hsa-miR-4728-5p, hsa-miR-4738-3p, hsa-miR-4745-5p, hsa-miR-4755-5p, hsa-miR-4762-3p, hsa-miR-4768-3p, hsa-miR-4769-5p, hsa-miR-4770, hsa-miR-4772-5p, hsa-miR-4790-3p, hsa-miR-484, hsa-miR-485-5p, hsa-miR-495-5p, hsa-miR-5006-3p, hsa-miR-504-3p, hsa-miR-5047, hsa-miR-509-3-5p, hsa-miR-509-5p, hsa-miR-513a-3p, hsa-miR-513c-3p,
hsa-miR-5187-5p, hsa-miR-548s, hsa-miR-549a-3p, hsa-miR-571, hsa-miR-580-3p, hsa-miR-6088, hsa-miR-609, hsa-miR-615-3p, hsa-miR-625-5p, hsa-miR-642a-5p, hsa-miR-650, hsa-miR-6511a-5p, hsa-miR-6514-5p, hsa-miR-6516-5p, hsa-miR-653-3p, hsa-miR-653-5p, hsa-miR-665, hsa-miR-6728-5p, hsa-miR-6731-5p, hsa-miR-6771-3p, hsa-miR-6779-5p, hsa-miR-6780a-5p, hsa-miR-6780b-5p, hsa-miR-6785-5p, hsa-miR-6788-5p,
hsa-miR-6794-5p, hsa-miR-6799-5p, hsa-miR-6808-5p, hsa-miR-6849-3p, hsa-miR-6864-5p, hsa-miR-6878-5p, hsa-miR-6883-5p, hsa-miR-6884-5p, hsa-miR-6890-3p, hsa-miR-6892-3p, hsa-miR-6893-5p, hsa-miR-7106-5p, hsa-miR-7151-5p, hsa-miR-7160-5p, hsa-miR-744-3p, hsa-miR-7515, hsa-miR-8055, hsa-miR-8082, hsa-miR-8085, hsa-miR-877-3p, hsa-miR-877-5p, hsa-miR-885-5p, hsa-miR-93-3p, hsa-miR-937-3p, hsa-miR-940,
hsa-miR-99a-5p
